Organism: Homo sapiens
Source: Human Phenotype Ontology gene annotations

Genes with this phenotype in their diseases (14):
- RNF168 (ring finger protein 168): RIDDLE syndrome (ORPHA:420741, occasional)
- PRKCD (protein kinase C delta): autoimmune lymphoproliferative syndrome, type III caused by mutation in PRKCD (OMIM:615559, 1/1)
- IFNGR1 (interferon gamma receptor 1): autosomal dominant mendelian susceptibility to mycobacterial diseases due to partial IFNgammaR1 deficiency (OMIM:615978)
- RAG2 (recombination activating 2): Omenn syndrome (OMIM:603554, 1/1)
- TNFRSF9 (TNF receptor superfamily member 9): immunodeficiency 109 with lymphoproliferation (OMIM:620282, 2/2)
- LRBA (LPS responsive beige-like anchor protein): combined immunodeficiency due to LRBA deficiency (OMIM:614700, 1/1)
- RAG1 (recombination activating 1): Omenn syndrome (OMIM:603554, 1/1)
- HLA-DRB1 (major histocompatibility complex, class II, DR beta 1): sarcoidosis (OMIM:181000)
- NFATC2 (nuclear factor of activated T cells 2): joint contractures, osteochondromas, and B-cell lymphoma (OMIM:620232, 1/1)
- RAC2 (Rac family small GTPase 2): immunodeficiency 73b with defective neutrophil chemotaxis and lymphopenia (OMIM:618986, 1/1)
- IFIH1 (interferon induced with helicase C domain 1): Aicardi-Goutieres syndrome 7 (OMIM:615846, 1/5)
- AK2 (adenylate kinase 2): reticular dysgenesis (OMIM:267500, 1/1)
- DCLRE1C (DNA cross-link repair 1C): Omenn syndrome (OMIM:603554, 1/1); severe combined immunodeficiency due to DCLRE1C deficiency (OMIM:602450, 1/1)
- ITPR3 (inositol 1,4,5-trisphosphate receptor type 3): immunodeficiency 133 (OMIM:621254, 1/1)

Phenotype: Generalized lymphadenopathy
A generalized form of lymphadenopathy.
Identifier: HP:0008940
Synonyms: Generalised lymphadenopathy; Generalised swelling of lymph nodes; Generalized swelling of lymph nodes; Swollen lymph nodes affecting all regions of the body
Parent terms: is a Lymphadenopathy
